Organism: Caenorhabditis elegans
Source: WormEnrichr library Phenotypes WormBase 2018
Set type: genes associated with a phenotype

Genes (23):
egl-20, ref-1, cwn-1, C37A2.t1, lin-31, sptf-3, lin-1, lin-18, hmg-1.2, R03C1.6, pry-1, cdf-1, bed-3, epc-1, sup-17, cye-1, lin-25, cog-1, set-2, lin-39, mab-5, mek-2, osm-11

Gene list: vulval cell lineage variant WBPhenotype:0000239
